Pulmonary Eosinophilia
Homo sapiens, DisGeNET, all sources

UMLS: C0034068
Class: Disease or Syndrome

Score 0.3 or more (1):
MYD88

Score 0.1 to 0.3 (1):
- IL5 (interleukin 5)

Score below 0.1, mostly text-mined (68):
IL4 POSTN IL13 IL5RA CCL11 IL33 IL1B MYDGF IL25 COPD CEL CXCL1 IL1A RNASE2 EPX SLC27A5 PARP9 ALPL CASP8 CD1A CD68 CHI3L1 CCR3 CPA3 CRP
CST1 DNASE1L3 GPR183 HMOX1 HTR2A IL1R1 IL3 CXCL8 CXCR2 IL11 IL13RA1 IL17A MIF PDGFRA SERPINA1 PIN1 LGMN CCL2 CCL4 CCL5 CCL16 CCL24 STAT4 TAC1 TGFB1
THBS1 TNF TXN IL33R TMPRSS11D TRAF3IP2 CYSLTR1 SLC27A4 SIRT2 IL37 SIGLEC8 KCNIP3 CPA4 ISYNA1 FEV NLRC4 P2RY12 NLRP3
